# MYOD1 (myogenic differentiation 1) (part 4 of 5)

Organism: Homo sapiens
Source: UniBind robust binding sites
Method: ChIP-seq peaks with a well-placed motif match, within 1000 bases of a transcription start site; from most of the collection's experiments

Genes with a site, most supported first, continued:
BTF3P14 LOC105371509 AIPL1 PITPNM3 XAF1 FBXO39 ENSG00000279296 DLG4 ACADVL MIR324 ELP5 CTDNEP1 EIF5A ENSG00000261915 NEURL4 TMEM95 PLSCR3 NLGN2 TMEM256 ENSG00000262481 CD68 SOX15 SHBG SAT2 WRAP53
ENSG00000288748 ENSG00000288929 CYB5D1 RNF227 GUCY2D ENSG00000263620 AURKB CTC1 RANGRF MYH10 AC087501.2 USP43 AC118755.2 GLP2R GSG1L2 ENSG00000279542 PIRT ENSG00000284876 MAP2K4 RPL21P122 LINC00670 ARHGAP44 ARHGAP44-AS1 AC005277.2 MIR548H3
ENSG00000141028 CDRT15 ENSG00000230647 AC005863.1 LINC02096 PMP22 RNU6-799P ADORA2B NCOR1 MIR1288 CENPV SNHG29 ENSG00000277108 SNORD49A ENSG00000226478 ENSG00000290980 ENSG00000229749 LINC03227 AC104024.3 PLD6 AC020558.2 RAI1 MYO15A ALKBH5 AC087164.1
MIEF2 RPL7AP65 ENSG00000237382 SHMT1 ENSG00000262074 AC007952.4 SNORD3D RNF112 LOC105371574 ALDH3A2 AC115989.1 ULK2 AC015726.2 SPECC1-DT ENSG00000214832 NOS2P3 SPECC1P2 USP22 DHRS7B MAP2K3 AC068418.2 LOC105371597 LINC03146 SYPL1P2 TBC1D3P5
KSR1 AC069366.2 AC015688.6 ENSG00000263788 AC061975.4 TMEM97 TNFAIP1 IFT20 RSKR AC005726.1 BLTP2 SUPT6H SDF2 RAB34 TRAF4 DHRS13 PHF12 ENSG00000263781 ENSG00000263709 RNU6-1034P ENSG00000264031 ANKRD13B AC104564.5 SSH2 AC023389.1
EFCAB5 NSRP1 AC104984.2 hsa-mir-423 MIR423 MIR3184 ENSG00000266120 AC011840.2 AC005562.1 ENSG00000248121 ENSG00000290395 RNF135 AC138207.4 ENSG00000278977 MIR4724 RNU6ATAC7P MIR365BHG LRRC37B RHOT1 C17orf75 PSMD11 CDK5R1 ENSG00000280245 AC079336.1 MYO1D
MYO1D-DT ASIC2 CCT6B ZNF830 AC004223.2 UNC45B AC022916.4 SLFN5 AC022916.1 ENSG00000289211 SLFN11 ENSG00000267648 SLFN12 SLFN13 DHRS11 SYNRG AC243585.2 NPEPPSP1 LOC101929494 SRCIN1 RNA5SP440 CISD3 PCGF2 LRRC37A11P ENSG00000266013
ARL5C ENSG00000280177 ENSG00000266101 RPL19 ENSG00000265460 STARD3 TCAP ERBB2 PGAP3 NR1D1 CASC3 WIPF2 RARA RARA-AS1 IGFBP4 KRTAP3-3 KRTAP3-2 KRTAP4-7 KRTAP4-8 KRTAP4-16 KRTAP4-11 KRTAP4-12 KRTAP4-6 ENSG00000251439 ENSG00000248807
KRTAP9-3 KRTAP9-8 KRTAP9-9 ENSG00000229351 KRTAP29-1 KRT15 ENSG00000289252 P3H4 FKBP10 KLHL11 NKIRAS2 DNAJC7 HCRT STAT3 CAVIN1 ATP6V0A1 HSD17B1-AS1 TUBG2 AC100793.2 VPS25 PSME3 RPL27 BRCA1 NBR2 NBR1
ENSG00000267002 RNU6-470P MPP3 PYY NAGS TMEM101 G6PC3 ASB16 TMUB2 ASB16-AS1 ATXN7L3 RUNDC3A RNU6-453P ENSG00000267750 GRN MEIOC GJC1 HIGD1B KIF18B ENSG00000267334 PLCD3 ACBD4 ENSG00000233483 SPATA32 MAP3K14
ENSG00000291175 STH ENSG00000261575 ENSG00000291018 ENSG00000262031 GOSR2 ENSG00000261886 ENSG00000262633 MYL4 ITGB3 ENSG00000259753 AC068234.3 ENSG00000263293 KPNB1 KPNB1-DT TBKBP1 AC018521.3 AC018521.6 ENSG00000263798 PRR15L CDK5RAP3 COPZ2 MIR152 MIR1203 ENSG00000263787
HOXB-AS1 HOXB3 AC103702.1 CALCOCO2 ENSG00000270781 IGF2BP1 ABI3 GNGT2 PHOSPHO1 PHB1 MIR6165 ENSG00000249176 PICART1 ENSG00000250282 H1-9P MRPL27 EME1 CHAD CACNA1G WFIKKN2 RPL5P33 SPAG9 ENSG00000279089 ENSG00000263252 TOM1L1
COX11 STXBP4 NOG AKAP1 AKAP1-DT MSI2 LOC101927557 MRPS23 DYNLL2 DYNLL2-DT TSPOAP1 MIR4736 TSPOAP1-AS1 SEPTIN4 LOC124904154 ENSG00000290039 YPEL2 ENSG00000278863 VMP1 PTRH2 HEATR6 ENSG00000267416 WFDC21P CA4 PPM1D
AC005901.1 POLRMTP1 MRC2 LOC107985020 AC005828.4 ENSG00000270587 MAP3K3 LIMD2 ENSG00000279369 STRADA CCDC47 DDX42 AC005803.1 ERN1 ENSG00000289957 TEX2 POLG2 DDX5 ENSG00000291117 AMZ2P1 AC006947.1 MIR634 CACNG1 BPTF AC005332.1
WIPI1 PRKAR1A FAM20A LINC02097 SOX9-AS1 SLC39A11 ENSG00000265469 VCF1 MTNAP1 AC100786.2 KIF19 RNA5SP448 CD300H RAB37 NHERF1 ENSG00000266036 MIR3615 NAT9 SLC38A12 HID1 MRPL58 ARMC7 NT5C ENSG00000279035 TMEM94
CASKIN2 TSEN54 LLGL2 TRIM65 AC087289.2 ACOX1 TEN1 TEN1-CDK3 ZACN EXOC7 UBALD2 LOC105274304 JMJD6 METTL23 LOC105371899 ENSG00000280122 ENSG00000279572 LINC01987 TNRC6C BIRC5 ENSG00000279886 ENSG00000267737 SOCS3 SOCS3-DT ENSG00000267432
USP36 ENSG00000279339 LGALS3BP CANT1 ENGASE CBX8 ENSG00000262772 CBX4 AC100791.1 AC100791.3 AC116025.2 GAA AC087741.2 CARD14 SLC26A11 SGSH MIR4730 NPTX1 ENSG00000290024 LOC101928855 AC127496.4 CHMP6 AC127496.6 ENSG00000280351 MIR657
MIR3065 MIR338 ENSG00000260005 TEPSIN AC027601.4 SLC38A10 ACTG1 ENSG00000289182 AC139149.1 FSCN2 PDE6G SLC25A10 MCRIP1 ENSG00000262831 AC145207.2 ANAPC11 ALYREF PCYT2 MAFG MAFG-AS1 MILIP ASPSCR1 LRRC45 CENPX RFNG
AC129510.1 CCDC57 SLC16A3 MIR6787 AC132872.1 LINC01970 AC132938.1 AC132938.2 HEXD OGFOD3 CYBC1 AC132938.6 NARF NARF-AS2 FOXK2 MIR4525 RAB40B ENSG00000289945 FN3KRP FN3K TBCD AC068014.1 ZNF750 ENSG00000288807 THOC1
ENSG00000263884 CLUL1 TYMS ENSG00000266575 LOC105371956 LPIN2 DLGAP1-AS3 RNU6-831P ENSG00000264575 AP001496.2 ZBTB14 EPB41L3 MIR3976HG RNU5F-3P PTPRM ENSG00000266149 MTCL1 GACAT2 ANKRD12 NDUFV2-AS1 AP006219.3 MIR6788 PIEZO2 LINC01255 AP001109.1
CHMP1B LOC101927511 ENSG00000266955 ENSG00000289550 ENSG00000280302 AFG3L2 PRELID3A CEP76 PSMG2 C18orf15 AP005131.3 ENSG00000288839 MC5R ANKRD20A5P CYP4F35P AP005121.2 ESCO1 MIR133A1HG GATA6 GATA6-AS1 UBE2CP2 RBBP8 AC090912.1 MIR4741 SLC35D4
NPC1 TTC39C TTC39C-AS1 IMPACT LINC01915 AC018697.1 ENSG00000263405 AC068408.2 LOC105372042 CDH2-AS1 CDH2 B4GALT6 AC017100.1 RNF138 ENSG00000265008 AC015563.2 DTNA ZNF396 GALNT1 FHOD3 ENSG00000289833 LINC00907 MLECP1 SETBP1 ENSG00000280365
SLC14A1 PSTPIP2 RNY4P37 ENSG00000286583 ZBTB7C SMAD7 DYM C18orf32 AC100778.3 MIR1539 ACAA2 ENSG00000267322 SCARNA17 ENSG00000252139 MBD1 CXXC1 ME2 ELAC1 ENSG00000267699 LINC01630 RAB27B ENSG00000267402 AC022031.1 AC027584.1 FECH
NARS1 AC027097.2 RNU6-742P ATP8B1 SEC11C GRP RAX LMAN1 ZCCHC2 AC022726.2 VPS4B SERPINB7 ENSG00000289724 AC005909.2 CD226 LOC100421257 CBLN2 FBXO15 CNDP2 ENSG00000264116 ZNF516 ZNF516-DT ENSG00000266256 ENSG00000266844 ATP9B
ENSG00000286186 AC021594.2 KCNG2 SLC66A2 TXNL4A RBFA AC090360.1 RBFADN AC010641.2 SHC2 MADCAM1 TPGS1 ENSG00000266933 BSG ENSG00000267751 HCN2 FGF22 KISS1R GRIN3B TMEM259 RNU6-2 SBNO2 CIRBP FAM174C AC005330.1
NDUFS7 DAZAP1 RPS15 AC027307.3 PLK5 MBD3 AC012615.1 PEAK3 SPPL2B LSM7 LINC01775 GADD45B AC092068.2 AC006538.3 SGTA ZNF554 TLE2 TLE5 RPL35P10 NCLN SMIM44 DOHH FZR1 MFSD12 AC005786.2
HMG20B AC004637.1 PIP5K1C TJP3 APBA3 MRPL54 MATK NMRK2 ENSG00000289254 ZBTB7A EBI3 YJU2 ENSG00000280247 STAP2 MPND UBXN6 TIPE1 MIR7-3HG MIR7-3 ENSG00000290068 PLIN3 KDM4B LOC105372253 CATSPERD LONP1
DUS3L FUT6 FUT3 NDUFA11 VMAC ENSG00000267314 ENSG00000267740 PSPN CD70 ARHGEF18 ENSG00000267852 MCOLN1 PNPLA6 ENSG00000268614 CAMSAP3 TRAPPC5 FCER2 CD209 AC010336.3 RNA5SP463 CTXN1 ENSG00000269139 TIMM44 AC010336.8 ELAVL1
ENSG00000289255 CERS4 CD320 ENSG00000167774 RPS28 NDUFA7 MARCHF2 ZNF414 NFILZ OR7G1 ZNF177 ENSG00000196605 FBXL12 UBL5 PIN1 PIN1-DT OLFM2 COL5A3 C3P1 SHFL PPAN PPAN-P2RY11 S1PR2 MRPL4 KEAP1
KRI1 CDKN2D QTRT1 MIR4748 YIPF2 TIMM29 LDLR SPC24 ENSG00000267082 ECSIT ELOF1 ACP5 ZNF439 ENSG00000257355 ZNF878 ZNF20 ENSG00000213297 ZNF625 ZNF136 LOC100289333 ZNF799 ENSG00000268744 ZNF443 ENSG00000268870 ENSG00000269242
AC018761.4 TRIR JUNB DNASE2 AC020934.2 GCDH SYCE2 MIR5695 FARSA CALR NFIX AC007787.1 AC005546.1 CACNA1A MRI1 ZSWIM4 ENSG00000267582 MIR27A MIR23A MIR24-2 IL27RA AC022098.2 LOC124904642 ASF1B ADGRL1-AS1
ENSG00000266913 GIPC1 TECR DNAJB1 MIR639 ADGRE2 OR7C1 OR7A5 OR7A17 ENSG00000269678 SYDE1 ENSG00000268564 AKAP8 AC005785.1 AKAP8L OR10H1 TPM4 AP1M1 AC020911.3 ENSG00000289333 ENSG00000280332 MED26 ENSG00000141979 TMEM38A SMIM7
ENSG00000268790 F2RL3 HAUS8 OCEL1 NR2F6 ENSG00000269095 AC010463.3 ABHD8 MVB12A AC010319.3 TMEM221 ARRDC2 ENSG00000269145 IFI30 AC005759.1 PDE4C CIST1 IQCN JUND MIR3188 ENSG00000241464 LSM4 ISYNA1 REX1BD KLHL26
COPE DDX49 SUGP2 ARMC6 ENSG00000288837 SUGP1 MAU2 GATAD2A ATP13A1 ZNF14 ZNF253 ZNF93 ZNF486 ZNF626 ENSG00000269110 ZNF66 BNIP3P25 ZNF708 ZNF429 AC123912.4 AC074135.2 ZNF254 AC092279.1 BNIP3P40 AC005394.1
LINC00906 C19orf12 ENSG00000289030 ZNF536 ENSG00000289187 ANKRD27 RGS9BP ENSG00000267245 CEP89 ENSG00000267611 ENSG00000267725 ENSG00000289378 AC008738.1 AC008738.6 CHST8 ENSG00000270849 AC010504.1 WTIP ZNF792 GRAMD1A AC020907.4 SCN1B FXYD3 FXYD5 LSR
LINC01531 RBM42 TYMSP2 KMT2B ARHGAP33 ENSG00000267786 SDHAF1 ALKBH6 ENSG00000248101 LOC101927572 OVOL3 ZNF566 ZNF566-AS1 ZNF790 ZNF345 ENSG00000291239 ZNF829 ZNF568 ZNF527 ZFP30 ZNF781 ZNF573 ENSG00000267422 SPINT2 KCNK6
SPRED3 RYR1 MAP4K1 EIF3K ACTN4 ENSG00000268083 CCER2 FBXO27 ENSG00000268510 IFNL1 ENSG00000290031 PAF1 MED29 PLEKHG2 TIMM50 DLL3 EID2 CLC ZNF546 ZNF780A AC005614.1 ENSG00000269749 AKT2 PRX SERTAD1
AC010271.2 BLVRB SPTBN4 LTBP4 ITPKC COQ8B SNRPA ACTMAP RAB4B ENSG00000171570 AXL EXOSC5 BCKDHA DMAC2 PCAT19 AC243960.3 ENSG00000289298 CD79A RABAC1 ZNF574 GRIK5 ENSG00000289115 GSK3A ENSG00000279539 CIC
ENSG00000213904 CXCL17 RNU4-60P ENSG00000243167 PHLDB3 ZNF575 ETHE1 ZNF283 ZNF45 ZNF223 ZNF225-AS1 ZNF225 ZNF233 ZNF235 ENSG00000267173 ZNF285 ZNF180 IGSF23 PVR ENSG00000279095 CEACAM16 BCAM TOMM40 ENSG00000267282 ENSG00000224916
APOC4 POLR1G PPM1N EML2 QPCTL SNRPD2 ENSG00000267395 RSPH6A FOXA3 IRF2BP1 PGLYRP1 HIF3A ENSG00000269151 PNMA8A PTGIR PRKD2 AC008622.2 ENSG00000269014 ARHGAP35 NPAS1 TMEM160 ZC3H4 BBC3 CCDC9 AC008532.1
SLC8A2 PLA2G4C TMEM143 LMTK3 SULT2B1 SPHK2 DBP CA11 RASIP1 BAX AC026803.2 KCNA7 TEAD2 SLC17A7 FLT3LG ENSG00000273189 RPS11 COX6CP7 RCN3 PRRG2 NOSIP BCL2L12 IRF3 PRMT1 CPT1C
AC011495.3 MIR6800 VRK3 ZNF473 ZNF473CR ZNF473-AS1 KCNC3 GARIN5A EMC10 CLEC11A KLK15 KLK4 ENSG00000267905 ETFB FPR1 ZNF766 ZNF578 AC010332.3 ZNF808 ZNF28 ZNF468 AC022137.4 CNOT3 ENSG00000224579 RDH13
EPS8L1 TNNT1 ENSG00000267110 DNAAF3 LOC124904795 PTPRH KMT5C ISOC2 SBK3 ZNF865 ZNF580 ZNF581 CCDC106 ZSCAN5A ZSCAN5A-AS1 ZNF583 ZNF835 ZIM2 ENSG00000268723 ZNF543 ZNF304 AC005261.2 ZNF211 ZNF671 ZNF587
ZNF606 ZNF606-AS1 ZSCAN18 LOC100887072 A1BG-AS1 MIR4754 ZNF446 AC012313.7 ZBTB45 UBE2M ENSG00000267858 MZF1 RPL23AP79 TMEM18 ENSG00000228799 AC114808.1 PXDN MYT1L LOC105373390 LINC01250 AC019118.2 AC019118.1 EIPR1 TRAPPC12 RNASEH1
RNASEH1-DT ENSG00000286905 COLEC11 SOX11 ENSG00000224128 AC108025.1 RNF144A LOC100130731 ENSG00000236790 ENSG00000236008 MBOAT2 ENSG00000290023 AC093904.4 ENSG00000213772 CPSF3 IAH1 ADAM17 ENSG00000271855 ENSG00000289033 AC104794.5 LOC124900536 LOC101929691 NOL10 RN7SL832P AC092687.2
ATP6V1C2 ENSG00000270488 RNA5SP85 LOC100506405 MIR4262 MIR3681 MIR3681HG TRIB2 AC009486.2 LOC105373436 AC010745.3 AC104623.1 CYRIA RN7SKP168 GEN1 MSGN1 LINC01376 MIR4757 OSR1 LINC00954 LAPTM4A ENSG00000223734 PUM2 RHOB ENSG00000290108
AC012065.1 AC012065.3 AC012506.3 ATAD2B UBXN2A MFSD2B SF3B6 FAM228B CENPO PTRHD1 DNAJC27 DNAJC27-AS1 EFR3B DTNB ENSG00000286707 SELENOI ADGRF3 CIMIP2C SLC35F6 CENPA OST4 KHK ABHD1 PREB EIF2B4
SNX17 ZNF513 IFT172 GCKR SPATA31H1 LINC01460 BABAM2 RBKS MIR4263 FOSL2 ENSG00000242915 LOC100505774 TRMT61B WDR43 LCLAT1 AC009301.1 GALNT14 EHD3 DPY30 ENSG00000288937 TTC27 VIT STRN SULT6B1 CEBPZOS
ENSG00000290100 CYP1B1 CYP1B1-AS1 ATL2 LINC02613 ENSG00000271443 SRSF7 GEMIN6 ENSG00000232114 DHX57 MORN2 MAP4K3 MAP4K3-DT TMEM178A LINC01794 LINC01913 LINC01914 AC013480.1 EML4 MTA3 ENSG00000232202 LOC107985876 AC010883.3 AC010883.1 LRPPRC
ENSG00000288707 RNU6-566P PPM1B ENSG00000273106 ENSG00000285542 LINC01121 RPL36AP14 ATP6V1E2 RHOQ CRIPT PIGF TTC7A MCFD2 CALM2 ENSG00000273269 MSH6 RNU4-49P LHCGR ENSG00000279956 CHAC2 PSME4 ACYP2 CIMIP6 EML6 CFAP36
EFEMP1 ENSG00000229805 LOC100129434 ENSG00000233891 ENSG00000228590 AC007381.2 RPL26P13 PAPOLG XPO1 LOC107985767 ENSG00000289855 ENSG00000229831 TMEM17 RPS20P9 MDH1 WDPCP LGALSL ENSG00000223935 LINC01805 LINC02579 LINC02576 RAB1A ACTR2 ENSG00000273763 SPRED2
AC012370.1 VTRNA2-2P ENSG00000226819 MEIS1 MEIS1-AS2 ENSG00000232046 LINC02831 PPIAP64 PPP3R1 PPP3R1-AS1 GFPT1 NFU1 AAK1 GMCL1 MXD1 LINC01816 TIMCC ADD2 VAX2 ENSG00000277764 ANKRD53 MCEE MPHOSPH10 ZNF638 RPS15AP13
SFXN5 FBXO41 LOC105374802 ALMS1 ENSG00000285068 TPRKB STAMBP LOC112268419 BOLA3 BOLA3-DT TAF13P2 NECAP1P2 WDR54 ENSG00000159239 C2orf81 WBP1 MOGS AC005041.5 TTC31 CCDC142 AC005041.3 TLX2 AUP1 HTRA2 DOK1
SEMA4F LINC01291 MRPL19 RPL37P10 AC022210.2 MAT2A PARTICL SFTPB GNLY KDM3A CYTOR ENSG00000284879 AC133644.2 EIF2AK3 EIF2AK3-DT RPIA LSP1P4 MAL ENSG00000233850 ENSG00000288960 ENSG00000287362 ZNF514 ZNF2 ENSG00000289685 ZNF892
ENSG00000289370 ENSG00000233275 SNRNP200 AC021188.1 LOC105373496 CNNM4 ANKRD39 SEMA4C ENSG00000270252 AC092675.1 TSGA10 AC079447.1 C2orf15 NMS PDCL3 TBC1D8 TBC1D8-AS1 CNOT11 RNF149 MIR5696 LOC107985789 LINC01870 IL1R1-AS1 SLC67A2 TMEM182
MRPS9-AS1 ROSSALIND TSLIG2 ENSG00000272994 AC108058.1 UXS1 ST6GAL2 AC005040.2 SULT1C2 GCC2 LIMS1-AS1 CCDC138 SH3RF3 ENSG00000259863 MIR4266 ENSG00000230603 NPHP1 ACOXL-AS1 MIR4435-2HG AC017002.6 ENSG00000227842 ENSG00000225496 TMEM87B AC093675.1 ZC3H8
ENSG00000236555 AMANZI ENSG00000234997 ZNG1B LINC02936 ACTR3 ACTR3-AS1 AC110769.2 DDX18 INSIG2 ENSG00000226856 TMEM37 SCTR-AS1 TMEM185B CLASP1 NIFK-AS1 ENSG00000286481 GYPC AC012508.1 LOC105373604 NIFKP9 MAP3K2 MAP3K2-DT MYO7B GPR17
LIMS2 WDR33 UGGT1 ENSG00000289982 RPL14P6 LINC02572 LINC01856 PLEKHB2 SMPD4BP MZT2A CDRT15P3 AC097532.2 AC097532.3 RNA5SP104 MGAT5 CCNT2 ENSG00000224043 R3HDM1 ZRANB3 LCT-AS1 ENSG00000289974 RN7SKP141 SMC4P1 ARHGAP15 AC079793.1
QTMAN-AS1 ENSG00000273537 ENSG00000276706 ENSG00000279876 ORC4 MBD5 EPC2 ENSG00000223962 ENSG00000228848 LYPD6B LYPD6 RNU6-601P RND3 RBM43 NMI RIF1 AC097448.1 CACNB4 AC079790.1 STAM2 AC079790.2 PRPF40A RPRM GALNT13 AC061961.1
KCNJ3 AC074099.1 GPD2 GALNT5 ENSG00000231675 WDSUB1 BAZ2B-AS1 MARCHF7 AC009961.1 RBMS1 PSMD14-DT PSMD14 IFIH1 GCA PRPS1P1 SCN3A RN7SKP152 SCN9A XIRP2 ENSG00000225182 ENSG00000254552 B3GALT1 AC073050.1 NOSTRIN CERS6-AS1
BBS5 ENSG00000251569 KLHL41 PHOSPHO2 CFAP210 ENSG00000275414 GAD1 AC007405.2 DCAF17 METTL8 DYNC1I2 METAP1D DLX1 DLX2 DLX2-DT AC104088.3 LOC105373742 ENSG00000232788 PDK1 ENSG00000225205 CDCA7 AC106900.1 SP3 ENSG00000289296 ENSG00000280414
ATP5MC3 ENSG00000223976 LNPK MIR3128 NFE2L2 AC079305.1 AGPS AGPS-DT PDE11A RBM45 PLEKHA3 SESTD1 ENSG00000237964 CWC22 MIR4437 ENSG00000289389 ITPRID2 ENSG00000260742 KRT18P29 PDE1A DNAJC10 NCKAP1 AC021851.2 ZNF804A LOC105373780
MED28P3 ZC3H15 ITGAV FAM171B ENSG00000227227 ZSWIM2 GULP1 COL5A2 ASNSD1 ASDURF ENSG00000286165 PMS1 ORMDL1 HIBCH MFSD6 RN7SKP179 AC005540.1 SLC39A10 CCDC150 ENSG00000282836 LOC124900529 ENSG00000230482 ANKRD44 ENSG00000225979 SF3B1
COQ10B BOLL SATB2 AC007272.1 SCYL2P1 STRADB TRAK2 TMEM237 AC007279.2 ALS2 BMPR2 AC064836.3 ENSG00000289490 ICA1L KRT8P52 ABI2 AC080075.1 CD28 RNU6-474P ADAM23 AC008269.1 MIR7845 AC007879.5 ENSG00000229647 CREB1
ENSG00000223725 METTL21A FZD5 AC083900.1 CRYGC IDH1 IDH1-AS1 PTH2R RPL6P6 KANSL1L AC006994.2 ACADL ENSG00000234281 AC108066.2 SPAG16 ENSG00000196096 ENSG00000177261 SNHG31 AC072062.1 ATIC LINC01614 AC093382.1 PECR TMEM169 MARCHF4
RPL37A RPL37A-DT LINC01280 IGFBP5 ENSG00000233143 ENSG00000287498 ENSG00000278004 AC021016.3 BCS1L ZNF142 TTLL4 CYP27A1 AC009974.2 CDK5R2 MIR375 CFAP65-AS1 CFAP65 MIR3131 CNPPD1 ENSG00000290093 ZFAND2B DNAJB2 DNPEP SPEGNB AC009955.4
STK11IP SLC4A3 LOC124908064 MIR4268 AC067956.1 AC011233.2 ENSG00000233868 ENSG00000226666 PAX3 CCDC140 SGPP2 FARSB ENSG00000226539 AP1S3 WDFY1 ENSG00000286239 SERPINE2 IRS1 RHBDD1 ENSG00000290086 COL4A4 COL4A3 AGFG1 MIR5703 AC064853.1
SCYGR4 CCL20 DAW1 ENSG00000183514 ENSG00000203387 PID1 FBXO36 RNU6-268P ENSG00000230385 ARMC9 AC017104.1 LINC00471 TEX44 AC104634.2 PTMA ENSG00000260622 AC073476.3 NPPC DIS3L2 DIS3L2P1 NEU2 ATG16L1 DGKD ENSG00000279809 TRPM8
ENSG00000237784 AC097713.3 ARL4C ENSG00000231032 AGAP1 RN7SL204P GBX2 GBX2-AS1 COPS8 COPS8-DT AC112721.2 RAB17 RAB17-DT LRRFIP1 UBE2F UBE2F-SCLY SCLY ESPNL KLHL30 ERFE LINC02610 AC012485.1 TWIST2 HDAC4 HDAC4-AS1
ENSG00000220256 LOC124906196 ANKMY1 DUSP28 RNPEPL1 KIF1A AGXT MAB21L4 MTERF4 ENSG00000289253 PASK FARP2 ENSG00000224232 MIR3133 BOK LOC105373974 ING5 ENSG00000235351 D2HGDH LOC124905349 ENSG00000233806 FAM240C AL034548.1 C20orf96 RBCK1
TBC1D20 SRXN1 SLC52A3 PSMF1 AL110114.1 SDCBP2 NSFL1C SIRPB2 PDYN-AS1 SNORD86 SNORD57 SNORD56 SNORA51 PCED1A VPS16 PTPRA UBOX5-AS1 UBOX5 FASTKD5 DNAAF9 ATRN SIGLEC1 ENSG00000274949 AP5S1 PANK2
ENSG00000229539 MIR103A2 MIR103B2 AL356414.1 AL139350.1 PRND AL133396.2 AL121757.2 ENSG00000225640 PLCB4 LAMP5 LAMP5-AS1 ENSG00000289505 MKKS MIR6870 ENSG00000224961 BTBD3 TASP1 SEL1L2 MACROD2 KIF16B ENSG00000226229 AL121892.1 BFSP1 BANF2
SNX5 MGME1 AL160411.1 SEC23B SMIM26 ENSG00000284776 DTD1 ENSG00000287430 AL136090.1 ENSG00000232675 AL121761.1 CFAP61 CRNKL1 AL049648.1 RPL17P1 ENSG00000226875 NKX2-4 LOC105372558 ENSG00000278041 ENSG00000278410 ENSG00000230400 LOC124904963 SSTR4 THBD LINC00656
ENSG00000279164 LINC01431 LOC107985432 ENSG00000290390 ENSG00000236168 ENSG00000232200 AL157413.1 ACSS1 AL035252.3 ENSG00000274414 AL121772.2 NINL ZNF337 ENSG00000226465 ENSG00000175170 FRG1CP ENSG00000291100 MIR3193 FOXS1 TTLL9 DUSP15 NOL4L LOC101929698 NOL4L-AS1 DNMT3B
BPIFA2 BPIFA4P RPL12P3 BPIFB1 SNTA1 ACTL10 E2F1 PXMP4 ZNF341 LOC124904890 CHMP4B ZNF341-AS1 AHCY MAP1LC3A PIGU TP53INP2 ENSG00000235214 EIF6 GDF5 CEP250 FER1L4 ENSG00000222460 CPNE1 RBM12 PHF20
AL035420.1 AL035420.3 EPB41L1 AAR2 DLGAP4 MYL9 DLGAP4-AS1 RAB5IF TLDC2 SAMHD1 SRC LINC00489 LOC100287792 ENSG00000285144 LOC149684 AL359555.1 ENSG00000235408 ADIG ENSG00000289012 SLC32A1 SACK1D MAFB SNHG35 TOP1 LPIN3
LOC100419859 ENSG00000288843 L3MBTL1 MYBL2 GTSF1L RN7SL443P FITM2 ENSG00000168746 TTPAL SERINC3 PKIG ENSG00000132832 STK4 STK4-DT ENSG00000243995 LOC105372630 RBPJL DBNDD2 AL031663.3 WFDC10B MIR3617 RNU6ATAC38P SNX21 CTSA NEURL2
SLC35H1 ZNF334 SLC13A3 AL133520.1 TP53RK ENSG00000271784 EYA2 GAPDHP54 ENSG00000215448 RNA5SP486 ENSG00000234967 AL357558.1 ENSG00000287335 AL121888.1 AL035106.1 PREX1 STAU1 SNAI1 PEDS1-UBE2V1 PEDS1 LINC01273 LINC01271 PTPN1 RIPOR3-AS1 PARD6B
BCAS4 ADNP MIR3194 ATP9A SALL4 LINC01524 RPL36P1 AL391097.3 BCAS1 MIR4756 CYP24A1 AL109829.1 RNA5SP487 AURKA CSTF1 TFAP2C ENSG00000235032 BMP7 LOC112268270 ENSG00000218018 ENSG00000124097 PCK1 ENSG00000291067 RAB22A STX16
STX16-NPEPL1 ENSG00000237121 AL121917.2 NELFCD ENSG00000285091 ATP5F1E ENSG00000289837 PRELID3B EDN3 SYCP2 ENSG00000228340 MIR548AG2 BX640515.1 TAF4 MIR3195 LSM14B MTG2 ENSG00000289537 ENSG00000130703 ADRM1 LAMA5 RPS21 RPS21-DT CABLES2 SLCO4A1
AL357033.1 AL357033.3 ENSG00000277496 ENSG00000233838 ENSG00000225978 HAR1B ENSG00000274915 NKAIN4 FLJ16779 COL20A1 LOC105372725 AL121829.2 STMN3 RTEL1-TNFRSF6B RTEL1 ARFRP1 ZGPAT ENSG00000273154 TPD52L2 ENSG00000268858 ENSG00000290226 PRPF6 TCEA2 IL9RP5 ENSG00000270533
ENSG00000233442 ABCC13 RBMX2P1 ENSG00000235609 LOC105369292 AJ009632.2 BTG3-AS1 CHODL ENSG00000227330 ENSG00000223488 ENSG00000279534 MRPL39 APP APP-DT ADAMTS1 LTN1 BACH1-IT1 KRTAP13-4 TIAM1 HUNK EPCIP LINC01690 OLIG1 AP000282.1 IFNGR2
ENSG00000289939 DNAJC28 LOC124905013 SLC5A3 MRPS6 ENSG00000272657 KCNE1 LINC01426 CBR1 ENSG00000289001 ENSG00000230212 CBR3 CBR3-AS1 DOP1B CLDN14 AP000697.1 AP001432.1 VPS26C AP001412.1 ENSG00000233213 KCNJ6 DSCR10 LOC100288590 ENSG00000205622 PSMG1
BRWD1 ENSG00000255568 GET1 GET1-SH3BGR B3GALT5 B3GALT5-AS1 AP001610.3 PRDM15 C2CD2 ABCG1 RSPH1 RSPH1-DT AP001628.2 NDUFV3 AP001046.1 LINC01679 PDXK CSTB RRP1 AATBC AGPAT3 TRAPPC10 AIRE CFAP410 AP001062.2
AP001063.1 TRPM2 KRTAP10-2 KRTAP10-11 KRTAP12-4 KRTAP12-2 PTTG1IP ENSG00000289009 LINC00163 LINC00165 BX322557.2 SLC19A1 AL133493.2 COL6A1 AP001476.3 LSS MCM3AP-AS1 C21orf58 PCNT S100B ENSG00000289511 IL17RA ATP6V1E1 BID AC016026.2
MICAL3 AC016027.3 USP18 DGCR6 ENSG00000283809 ENSG00000271275 DGCR2 AC004471.1 TSSK2 GSC2 HIRA MRPL40 AC000082.1 AC000067.1 TBX1 TANGO2 RANBP1 PRODHLP ENSG00000290950 USP41P ZNF74 CCDC74BP1 TMEM191A SNAP29 THAP7
THAP7-AS1 BCRP2 UBE2L3 YDJC CCDC116 SDF2L1 ENSG00000284630 PPIL2 ENSG00000289564 MPPE1P2 ENSG00000228161 ENSG00000253874 ENSG00000253242 ENSG00000253823 ENSG00000225741 ENSG00000254308 ENSG00000253126 IGLV9-49 IGLV5-48 IGLV1-44 IGLV1-41 IGLV1-40 IGLV1-36 ENSG00000230821 AC244250.1
ENSG00000278667 ENSG00000275772 ENSG00000226420 ENSG00000211676 ENSG00000211678 IGLC5 ENSG00000211682 LOC124900476 AP000345.2 GUSBP11 ENSG00000290440 ENSG00000251357 AP000350.6 GGT5 LRRC75B LOC124905092 AL022323.5 LRP5L ENSG00000271138 GRK3 GRK3-AS1 ASPHD2 TFIP11 TFIP11-DT ENSG00000275942
TTC28-AS1 ENSG00000277460 ENSG00000274342 ENSG00000276675 HSCB CHEK2 XBP1 Z93930.2 C22orf31 KREMEN1 AL031186.1 RHBDD3 EWSR1 GAS2L1 AP1B1 ENSG00000290778 NEFH AC000035.1 NIPSNAP1 MTMR3 TBC1D10A RNF215 SEC14L6 DUSP18 OSBP2
SELENOM PLA2G3 SFI1 YWHAH-AS1 ENSG00000230866 RFPL2 TOM1 MYH9 AL022313.2 FOXRED2 IFT27 ENSG00000235237 SSTR3 RAC2 CDC42EP1 GCAT GALR3 MICALL1 POLR2F-AS1 PLA2G6 MAFF CSNK1E TPTEP2-CSNK1E ENSG00000291015 ENSG00000286144
KDELR3 DDX17 DMC1 TOMM22 ENSG00000228274 GTPBP1 SUN2 DNAL4 CBX7 AL031590.1 LOC124905119 RPL3 SYNGR1 MIEF1 TMA7B TNRC6B ENSG00000261202 SGSM3 ENSG00000272834 ENSG00000227413 MRTFA ENSG00000289292 RBX1 EP300 MIR1281
EP300-AS1 CHADL TEF ACO2 TOB2 ENSG00000289841 SNU13 C22orf46P CCDC134 TNFRSF13C CENPM SMIM45 SEPTIN3 LINC01315 RNU6-513P ENSG00000226989 BIK MCAT SULT4A1 PNPLA5 Z85994.1 ENSG00000279642 RTL6 KRT18P23 LINC00207
LINC00229 KIAA0930 AL008718.2 FBLN1 MIR4763 MIRLET7B PPARA FP325332.1 TRMU GRAMD4 TBC1D22A TRCR1 ENSG00000213279 RN7SKP252 PIM3 MOV10L1 TRABD PPP6R2 U62317.2 SCO2 KLHDC7B SYCE3 CHKB CHKB-DT AC087428.1
AC090044.1 CNTN4 ENSG00000288831 TRNT1 CRBN LRRN1 ENSG00000144455 BHLHE40 EDEM1 AC026202.2 AC026202.3 AC023481.1 SSUH2 ENSG00000199815 LOC124900561 RAD18 SRGAP3 SRGAP3-AS4 THUMPD3-AS1 SETD5 BRPF1 CAMK1 IL17RE PRRT3-AS1 FANCD2
ENSG00000291078 TATDN2 ENSG00000289763 ENSG00000272410 MIR885 ENSG00000224771 AC027128.1 ATG7 AC022001.2 TIMP4 MKRN2 TMEM40 CAND2 SNORA7A LINC02022 IQSEC1 ENSG00000231362 NUP210 ENSG00000223398 ENSG00000238138 ENSG00000287059 TPRXL CHCHD4 TMEM43 NR2C2
FGD5-AS1 EAF1 METTL6 MIR4270 COLQ ANKRD28 AC090946.1 DPH3 OXNAD1 RFTN1 LINC00690 AC010139.1 BALR6 SATB1 ENSG00000228956 KAT2B AC099753.1 ZNF385D UBE2E1 RPL15 NKIRAS1 THRB ENSG00000228791 NEK10 AC099535.2
SLC4A7 EOMES OSBPL10-AS1 GPD1L CMTM8 AC097639.1 POLE4P1 CNOT10 TRIM71 AC112211.1 UBP1 PDCD6IP PDCD6IP-DT GOLGA4 GOLGA4-AS1 VILL DLEC1 OXSR1 XYLB DDTP1 SCN5A GORASP1 CSRNP1 AC092053.2 XIRP1
ENSG00000230757 ENSG00000223797 ZNF621 LOC105377043 ZBTB47 ENSG00000230084 LOC124906232 CCDC13-AS2 CCDC13 GASK1A SNRK ANO10 MIR138-1 TCAIM AC104187.1 ZNF852 ZKSCAN7 ZNF35 ENSG00000252410 ENSG00000232455 LIMD1 SACM1L ENSG00000230530 FYCO1 ENSG00000288717
ENSG00000288703 LINC02009 LRRC2 ENSG00000206549 ENSG00000226074 ENSG00000284672 PTH1R CCDC12 NBEAL2 ENSG00000236409 KIF9 KLHL18 CSPG5 SMARCC1 DHX30 PLXNB1 TREX1 PFKFB4 COL7A1 UQCRC1 SLC26A6 NCKIPSD IP6K2 SLC25A20 WDR6
MIR425 MIR191 QRICH1 ENSG00000290315 USP19 C3orf62 BSN BSN-DT GMPPB INKA1 MIR5193 UBA7 MON1A RBM6 RBM5-AS1 GNAI2 SEMA3B ENSG00000232352 HYAL3 NAA80 HYAL2 TUSC2 RASSF1 RASSF1-AS1 NPRL2
CYB561D2 ENSG00000272104 LOC101928965 HEMK1 MAPKAPK3 MANF ENSG00000288988 DCAF1 RAD54L2 RNA5SP132 IQCF6 PARP3 RRP9 GPR62 PCBP4 DUSP7 TLR9 ENSG00000173366 GLYCTK STAB1 ITIH3 PRKCD CHDH IL17RB ENSG00000289063
CACNA2D3 CACNA2D3-AS1 LRTM1 LOC124909383 ERC2 ARHGEF3 SPATA12 AC097358.2 APPL1 HESX1 ARF4 ENSG00000272146 DENND6A DENND6A-DT PDHB ACOX2 CFAP20DC ENSG00000243295 AC093418.1 ENSG00000224479 PSMD6 PRICKLE2-AS1 PRICKLE2-AS3 MAGI1 SLC25A26
RPLP0P8 EOGT ENSG00000244513 FRMD4B MITF LOC105377155 EIF4E3 PROK2 LOC105377156 LINC00870 AC134508.2 GXYLT2 ENSG00000278934 ENSG00000213450 ROBO1 HNRNPA3P8 LINC02050 LINC00971 VGLL3 NSUN3 DHFR2 ARL6 ENSG00000279658 RIOX2 LINC00973
FILIP1L NIT2 TOMM70 LNP1 ENSG00000252989 TFG ABRAXAS1P1 TRMT10C NFKBIZ ALCAM CBLB ENSG00000288848 AC117435.1 LINC01990 BBX CD47 IFT57 MYH15 CIP2A DZIP3 RETNLB DIMT1P1 PLCXD2 ENSG00000240766 ABHD10
TMPRSS7 LOC105374041 SLC35A5 ATG3 GTPBP8 AC074044.1 RMP64 NEPRO-AS1 LINC02044 ENSG00000288079 USF3 TIGIT GAP43 LOC124909412 ARHGAP31 COX17 PARLP1 GSK3B GSK3B-DT LRRC58 BTNL12P STXBP5L AC072026.2 GOLGB1 ENSG00000288868
SLC15A2 HNRNPA1P23 FAM162A WDR5B WDR5B-DT ENSG00000242531 PARP15 SLC49A4 HSPBAP1 PDIA5 SEC22A AC112503.1 ADCY5 HACD2 ENSG00000239523 LOC124906346 RNA5SP137 SNX4 OSBPL11 ENPP7P4 SLC41A3 LOC124909425 ALDH1L1 LOC105374088 ZXDC
UROC1 TXNRD3 NUP210P1 PLXNA1 AC112482.2 KBTBD12 GATA2 ENSG00000244300 EFCAB12 PLXND1 ALG1L2 LINC02014 FAM86HP ENPP7P3 ASTE1 NEK11 NUDT16L2P NUDT16-DT MRPL3 LOC105374114 DNAJC13 NPHP3 NPHP3-AS1 NPHP3-ACAD11 AC079942.1
ENSG00000251011 TF SLCO2A1 AC010207.1 ENSG00000214289 AMOTL2 ANAPC13 CEP63 ENSG00000288700 KY PPP2R3A AC096992.2 ESYT3 BPESC1 RBP1 NMNAT3 CLSTN2 ENSG00000249290 SLC25A36 PXYLP1 AC117383.1 RASA2 LRRC78P GRK7 TFDP2
